Organism: Xenopus tropicalis
Source: Alliance of Genome Resources disease annotations
Evidence codes: IEA electronic annotation

Associated genes (2):
- atp1a3 (ATPase, Na+/K+ transporting, alpha 3 polypeptide): implicated via orthology, IEA based on ATP1A3 (Hsa), Atp1a3 (Mmu)
- atp1a2 (ATPase, Na+/K+ transporting, alpha 2 polypeptide): implicated via orthology, IEA based on ATP1A2 (Hsa)

Disease: alternating hemiplegia of childhood
A hemiplegia characterized by recurrent episodes of temporary weakness or complete paralysis on one or both sides of the body.
Identifier: DOID:0050635
Synonyms: AHC; alternating hemiplegia; alternating hemiplegia syndrome
Parent terms: is a hemiplegia
